# Familial M??ni??re disease

Organism: Homo sapiens
Source: Enrichr library DisGeNET
Set type: genes associated with a disease
Resource: https://www.disgenet.org

Genes (124):
- NPR2 (natriuretic peptide receptor 2)
- CCL2 (C-C motif chemokine ligand 2)
- FOXP3 (forkhead box P3)
- SLC8A1 (solute carrier family 8 member A1)
- NFKBIA (NFKB inhibitor alpha)
- IL1B (interleukin 1 beta)
- PARP1 (poly(ADP-ribose) polymerase 1)
- IL2RA (interleukin 2 receptor subunit alpha)
- DPT (dermatopontin)
- TNIP1 (TNFAIP3 interacting protein 1)
- COCH (cochlin)
- AQP2 (aquaporin 2)
- MYD88 (MYD88 innate immune signal transduction adaptor)
- IL18 (interleukin 18)
- PON1 (paraoxonase 1)
- SOD2 (superoxide dismutase 2)
- CD80 (CD80 molecule)
- MRPS12 (mitochondrial ribosomal protein S12)
- VCAM1 (vascular cell adhesion molecule 1)
- POU4F3 (POU class 4 homeobox 3)
- HLA-A (major histocompatibility complex, class I, A)
- CCL5 (C-C motif chemokine ligand 5)
- HLA-DQA1 (major histocompatibility complex, class II, DQ alpha 1)
- CACNA1A (calcium voltage-gated channel subunit alpha1 A)
- IRF7 (interferon regulatory factor 7)
- TLR9 (toll like receptor 9)
- AQP5 (aquaporin 5)
- CCL4 (C-C motif chemokine ligand 4)
- KCNA1 (potassium voltage-gated channel subfamily A member 1)
- NPR3 (natriuretic peptide receptor 3)
- CXCL1 (C-X-C motif chemokine ligand 1)
- CCR5 (C-C motif chemokine receptor 5)
- GPX1 (glutathione peroxidase 1)
- SLC26A4 (solute carrier family 26 member 4)
- PON2 (paraoxonase 2)
- TLR10 (toll like receptor 10)
- MTHFR (methylenetetrahydrofolate reductase)
- MTNR1B (melatonin receptor 1B)
- TNFAIP3 (TNF alpha induced protein 3)
- HLA-DRB1 (major histocompatibility complex, class II, DR beta 1)
- CXCL8 (C-X-C motif chemokine ligand 8)
- CGA (glycoprotein hormones, alpha polypeptide)
- DIAPH1 (diaphanous related formin 1)
- CASP3 (caspase 3)
- MMP9 (matrix metallopeptidase 9)
- DEFB1 (defensin beta 1)
- NOS2 (nitric oxide synthase 2)
- MIF (macrophage migration inhibitory factor)
- RELA (RELA proto-oncogene, NF-kB subunit)
- AQP1 (aquaporin 1 (Colton blood group))
- ESR1 (estrogen receptor 1)
- NAGA (alpha-N-acetylgalactosaminidase)
- MARVELD2 (MARVEL domain containing 2)
- TIMCC (TIM double twin CX3C motif chaperone)
- FCHO2 (FCH and mu domain containing endocytic adaptor 2)
- SEMA3D (semaphorin 3D)
- CHGA (chromogranin A)
- KCNE3 (potassium voltage-gated channel subfamily E regulatory subunit 3)
- AQP4 (aquaporin 4)
- CSF2 (colony stimulating factor 2)
- KCNA4 (potassium voltage-gated channel subfamily A member 4)
- KCNQ4 (potassium voltage-gated channel subfamily Q member 4)
- GJB6 (gap junction protein beta 6)
- TLR7 (toll like receptor 7)
- ADD1 (adducin 1)
- MTRR (5-methyltetrahydrofolate-homocysteine methyltransferase reductase)
- DTNA (dystrobrevin alpha)
- NOTCH3 (notch receptor 3)
- CCND1 (cyclin D1)
- TFB1M (transcription factor B1, mitochondrial)
- MTR (5-methyltetrahydrofolate-homocysteine methyltransferase)
- HCFC1 (host cell factor C1)
- LTF (lactotransferrin)
- AVPR2 (arginine vasopressin receptor 2)
- KCNE1 (potassium voltage-gated channel subfamily E regulatory subunit 1)
- IL10 (interleukin 10)
- ICAM1 (intercellular adhesion molecule 1)
- WFS1 (wolframin ER transmembrane glycoprotein)
- SIK1 (salt inducible kinase 1)
- AQP3 (aquaporin 3 (Gill blood group))
- GJB3 (gap junction protein beta 3)
- ADD2 (adducin 2)
- STAT3 (signal transducer and activator of transcription 3)
- GPX4 (glutathione peroxidase 4)
- CD276 (CD276 molecule)
- CD86 (CD86 molecule)
- AQP6 (aquaporin 6)
- CXCL10 (C-X-C motif chemokine ligand 10)
- CAV1 (caveolin 1)
- FOS (Fos proto-oncogene, AP-1 transcription factor subunit)
- CD40 (CD40 molecule)
- HSPA1A (heat shock protein family A (Hsp70) member 1A)
- PTGS2 (prostaglandin-endoperoxide synthase 2)
- NOTCH2 (notch receptor 2)
- NPR1 (natriuretic peptide receptor 1)
- GPX5 (glutathione peroxidase 5)
- IL1A (interleukin 1 alpha)
- PRKCB (protein kinase C beta)
- SLC12A2 (solute carrier family 12 member 2)
- TLR2 (toll like receptor 2)
- CXCL9 (C-X-C motif chemokine ligand 9)
- PTPN22 (protein tyrosine phosphatase non-receptor type 22)
- HLA-C (major histocompatibility complex, class I, C)
- TLR4 (toll like receptor 4)
- HLA-DRB5 (major histocompatibility complex, class II, DR beta 5)
- HLA-B (major histocompatibility complex, class I, B)
- MICA (MHC class I polypeptide-related sequence A)
- TLR3 (toll like receptor 3)
- CTLA4 (cytotoxic T-lymphocyte associated protein 4)
- KCNA5 (potassium voltage-gated channel subfamily A member 5)
- NDUFS2 (NADH:ubiquinone oxidoreductase core subunit S2)
- TLR8 (toll like receptor 8)
- AR (androgen receptor)
- ESR2 (estrogen receptor 2)
- NOS3 (nitric oxide synthase 3)
- IL6 (interleukin 6)
- VHL (von Hippel-Lindau tumor suppressor)
- NFKB1 (nuclear factor kappa B subunit 1)
- IFNG (interferon gamma)
- ADD3 (adducin 3)
- TNFRSF1A (TNF receptor superfamily member 1A)
- FCHO1 (FCH and mu domain containing endocytic adaptor 1)
- IL1R1 (interleukin 1 receptor type 1)
- HLA-DPA2 (major histocompatibility complex, class II, DP alpha 2 (pseudogene))
